# BIOCARTA_CPSF_PATHWAY

Organism: Rattus norvegicus
Source: MSigDB C2, Enrichment Map gene sets
Note: members projected from human orthologs

Genes (8):
Cpsf1 Cpsf2 Cpsf3 Cpsf4 Cstf1 Cstf3 Pabpn1 Papola
